# WAY-602790

Organism: Homo sapiens
Source: Probes & Drugs

Targets (8):
- ALDH1A1 (aldehyde dehydrogenase 1 family member A1): biochemical pActivity 4.6
- KMT2A (lysine methyltransferase 2A): biochemical pActivity 5.4
- L3MBTL1 (L3MBTL histone methyl-lysine binding protein 1): biochemical pActivity 4.4
- MAPT (microtubule associated protein tau): biochemical pActivity 4.95
- MEN1 (menin 1): biochemical pActivity 5.4
- NPSR1 (neuropeptide S receptor 1): biochemical pActivity 5.1
- POLB (DNA polymerase beta): biochemical pActivity 4.5
- RORC (RAR related orphan receptor C): biochemical pActivity 5.1
